Organism: Homo sapiens
Source: GenCC gene-disease validity submissions

Genes (4):
- CHRNB4 (cholinergic receptor nicotinic beta 4 subunit): limited (autosomal dominant, Ambry Genetics)
- CMTR2 (cap methyltransferase 2): limited (autosomal dominant, Ambry Genetics)
- EGFR (epidermal growth factor receptor): definitive (autosomal dominant, Ambry Genetics); definitive (autosomal dominant, G2P) PMID:16258541
- ERBB2 (erb-b2 receptor tyrosine kinase 2): limited (autosomal dominant, Ambry Genetics)

Disease: lung cancer
Identifier: MONDO:0008903
